deoxyribonucleotide biosynthetic process
Saccharomyces cerevisiae S288C, Gene Ontology annotations

The chemical reactions and pathways resulting in the formation of a deoxyribonucleotide, a compound consisting of deoxyribonucleoside (a base linked to a deoxyribose sugar) esterified with a phosphate group at either the 3' or 5'-hydroxyl group of the sugar.

Identifier: GO:0009263
Synonyms: deoxyribonucleotide anabolism; deoxyribonucleotide biosynthesis; deoxyribonucleotide formation; deoxyribonucleotide synthesis
Parent terms: is a biosynthetic process; is a deoxyribonucleotide metabolic process
Aspect: biological process
Evidence codes: IBA biological aspect of ancestor; IDA direct assay; IEA electronic annotation; ISS sequence or structural similarity

Genes annotated directly (4):
- RNR1 (ribonucleotide-diphosphate reductase subunit RNR1): involved in, IDA PMID:10535923; IDA PMID:10716984; IDA PMID:5459124; IEA; 2 more
- RNR2 (ribonucleotide-diphosphate reductase subunit RNR2): involved in, IDA PMID:10535923; IDA PMID:10716984; IDA PMID:5459124; IEA
- RNR3 (ribonucleotide-diphosphate reductase subunit RNR3): involved in, IDA PMID:5459124; IEA; IBA
- RNR4 (ribonucleotide-diphosphate reductase subunit RNR4): involved in, IDA PMID:10535923; IDA PMID:10716984; IDA PMID:5459124; IEA

Complexes and other annotated entities (1):
- Ribonucleoside-diphosphate reductase variant 1: involved in, IDA PMID:10716984
